RASSF8
Homo sapiens, miEAA, NPInter mature

microRNAs (39):
hsa-miR-1197 hsa-miR-1224-3p hsa-miR-125b-1-3p hsa-miR-142-3p hsa-miR-154-3p hsa-miR-196a-3p hsa-miR-196b-3p hsa-miR-199a-5p hsa-miR-199b-5p hsa-miR-2115-3p hsa-miR-29a-5p hsa-miR-29b-2-5p hsa-miR-3126-3p hsa-miR-3128 hsa-miR-3168 hsa-miR-340-3p hsa-miR-34a-3p hsa-miR-377-3p hsa-miR-379-3p hsa-miR-411-3p hsa-miR-4277 hsa-miR-4294 hsa-miR-431-5p hsa-miR-432-3p hsa-miR-4458
hsa-miR-4500 hsa-miR-485-3p hsa-miR-487a-3p hsa-miR-499a-3p hsa-miR-511-5p hsa-miR-513a-3p hsa-miR-524-3p hsa-miR-551b-3p hsa-miR-561-3p hsa-miR-582-3p hsa-miR-603 hsa-miR-615-3p hsa-miR-670-3p hsa-miR-885-3p
